RINL (Homo sapiens): relations recorded in MSigDB transcription factor motif sets

RINL has its expression controlled by ETS1; ETS2; ETV7; GABPA; GABPB2; SPI1.